Organism: Homo sapiens
Source: Human Reference Atlas ASCT+B tables
Organ: placenta full term
References: doi:10.1371/journal.pone.0169849

Gene markers (2):
- PECAM1 (platelet and endothelial cell adhesion molecule 1)
- PDPN (podoplanin)

Cell type: lymphatic endothelial cell, placenta full term
Located in: endometrial lymphatic vessel
